Gene set: LINC00893
Species: Homo sapiens
Database: Enrichr library lncHUB lncRNA Co-Expression
Set type: genes whose expression correlates most with the named gene across public RNA-seq samples
Resource: https://amp.pharm.mssm.edu/lnchub/

Genes (100):
ACCS, AGAP4, AGAP5, AGAP6, ANKAR, ANKRD36B, ARGLU1, ARL17A, ARL17B, C2orf92, CARF, CATSPER2, CCDC14, CCDC191, CCDC39, CCDC66, CCNL1, CCNL2, CENATAC, CLHC1, CLK1, CLK3, DDX17, DMTF1, DNAH1,
DNHD1, EBLN2, FAM193B, FAM229A, FNBP4, GOLGA6L4, HEMK1, HNRNPH1, KHDC4, L3MBTL1, LENG8, LRRC37A, LRRC37A2, LRRC37A3, LUC7L3, MAN2C1, MROH7, MSH5, MYSM1, MZF1, N4BP2L2, NKTR, NPHP3, NPIPB12, NPIPB13,
NPIPB2, NPIPB3, NPIPB4, NPIPB5, NPIPB6, NPIPB8, NPIPB9, OGT, PCF11, PILRB, PNISR, PPP1R3E, RABL2A, RBM33, RBM39, RBM5, RBM6, RGL4, RNPC3, RSKR, RSRP1, SREK1, SRRM2, SRSF11, SRSF5,
SZT2, TEX52, TIA1, TRIM52, TRIM66, TRIM73, TRMT10B, TSSK3, TSSK4, TTC14, TTLL3, TUBGCP6, UVSSA, WDR27, WDR73, ZNF141, ZNF169, ZNF26, ZNF354B, ZNF514, ZNF700, ZNF782, ZNF789, ZNF83, ZRANB2
